# Cancer stem cell, Epithelium, Breast Cancer

Organism: Homo sapiens
Source: CellMarker 2.0
Tissue: Epithelium
Condition: Breast Cancer

Marker genes (1):
- ALDH: experiment (PMID 31092822)

Papers: Hydro-Seq enables contamination-free high-throughput single-cell RNA-sequencing for circulating tumor cells. Nature communications 2019 (PMID 31092822)
